# ES-2

Organism: Homo sapiens
Source: Harmonizome dataset COSMIC Cell Line Gene Mutation Profiles
Set type: cell line
Association: gene-cell line associations by mutation of gene in cell line
Measurement: gene mutation by data aggregation

Genes (779):
A2ML1 AACS ABCA7 ABCC1 ABCC12 ABCC6 ACSL5 ACSM1 ACTN1 ACTN4 ACTR5 ADAM19 ADAM7 ADAM9 ADAMTS2 ADAMTS20 ADAMTSL2 ADCK5 ADCY10 ADGRB2 ADGRG4 AFG1L AGTPBP1 AHNAK2 AICDA
AIFM3 AK9 AKAP11 AKAP9 AKIRIN1 ALDH1L1 ALPK3 AMBP ANGPTL2 ANK1 ANK3 ANKIB1 ANKRD11 ANKRD18A ANKRD24 ANKRD27 ANKRD29 ANKRD35 ANKRD62 APEX2 APOB APOL1 AR ARHGAP19 ARHGAP33
ARHGAP4 ARMCX1 ARSA ART4 ASCL4 ASPM ASTN1 ASXL3 ATF7IP ATF7IP2 ATN1 ATP11A ATP1A1 ATP23 ATP7A ATRX AZGP1 BAG5 BAHCC1 BCAR1 BICD1 BIRC5 BIRC7 BNC1 BPIFC
BRAF BTAF1 C1S C4A C4B CACNA1E CACNA1G CAGE1 CALCR CAMSAP1 CANX CARD11 CASR CAVIN2 CCDC141 CCDC146 CCDC175 CCDC27 CCDC33 CCDC34 CCDC40 CCDC60 CCL25 CCNL2 CCT8L2
CD163 CD1D CD22 CD74 CD80 CDC42BPA CDH12 CDH9 CDK4 CDKL5 CEACAM19 CEP63 CERKL CERS6 CFAP58 CHD8 CHI3L1 CHML CHRM3 CHRM5 CHTF18 CHTF8 CIPC CLDN10 CLGN
CLN5 CLPB CLSPN CLUH CMAS CMYA5 CNGB1 CNTN6 CNTNAP4 COG7 COL19A1 COL5A2 COL6A3 CPNE4 CPSF2 CPXM2 CREB5 CRIP3 CROCC CRYGC CSMD1 CSMD2 CSNK1G3 CTBP2 CUBN
CWF19L2 CWH43 CYB561D1 CYP2C9 CYP2R1 CYP4B1 CYTH2 D2HGDH DACH2 DAO DCAF4 DCC DCDC1 DDX10 DDX11 DEFB125 DENND5A DHX38 DIS3L2 DLGAP5 DMBT1 DMD DMTF1 DMXL1 DNAH1
DNAH3 DNAH6 DNAH7 DNAH8 DNMT1 DOP1B DSC3 DSG4 DYNC2H1 E2F2 EBF1 EEA1 EFHC2 EHHADH ELP1 EML6 ENKUR EP400 EPB41L3 EPB41L4B EPHA10 ESCO1 EVI5 EVL EXO1
EXTL3 EYS FAM131B FAM168B FAM47C FAM78B FAM90A1 FANCM FARP1 FASTKD2 FAT1 FAT3 FBXO15 FCGBP FCGR2B FCHSD2 FGD3 FGFR4 FHOD1 FILIP1 FKBP8 FLNB FLOT2 FMN1 FMO6P
FN3K FNDC1 FRAS1 FRG2B FRMD3 FRMPD3 FRY FSCN2 FSHR GALNT14 GARIN3 GAS7 GBE1 GBP6 GCN1 GDPD5 GFI1 GGA3 GIGYF2 GNE GOLGA6L2 GOLGA8J GOLGB1 GPATCH4 GPR180
GPR37L1 GRB10 GREB1L GRIA3 GRID2IP GRM8 GTF2H1 GTF2I GTF3C1 GUK1 GZMM H2BC17 H3C1 H4C6 HAGHL HAUS6 HCRTR1 HEATR4 HEATR6 HECTD2 HERC2 HIPK3 HIVEP2 HNRNPCL1 HSPA8
HTR1A HTR4 HTT HYAL3 HYAL4 HYDIN IARS2 IDH3B IDO1 IDO2 IFITM10 IFT88 IGSF1 IL31RA IL34 INO80 INTS1 IQCF3 IQGAP2 IRF8 ISM2 ITGAE ITGAM ITGAV ITGB6
ITPR3 JAK1 JMJD1C JPH1 KAT6B KCND2 KCNE2 KCNH2 KCNH5 KCNJ8 KCNK1 KCNQ5 KCNS2 KDM3B KDM5A KDM5B KHNYN KIAA0319 KIAA1671 KIF16B KIF1B KIF23 KIFC3 KLHL5 KMT2D
KNL1 KPNA7 KRT15 KRT17 KRT40 KRTAP26-1 L3MBTL4 LAMC1 LCE1A LCE1F LEF1 LEP LGALS4 LHFPL1 LHFPL3 LIG3 LILRB1 LIPK LONRF3 LPA LRP1B LRP3 LRRC23 LRRC43 LRRC52
LRRFIP1 LTBP2 LTK LXN LZTS3 MACF1 MAGEB16 MAGEC1 MAGI2 MAP2 MAP2K1 MAP4K3 MAPK8IP1 MARCHF10 MARVELD3 MAS1L MATK MBD5 MBLAC2 MCM10 MCM3AP MCM9 MDN1 MFAP1 MFAP5
MFF MFN2 MGAT5 MGAT5B MGLL MGST1 MICAL1 MME MMP1 MOGAT1 MON2 MPL MPP1 MPPED2 MRC1 MROH2B MRPL23 MRPS6 MS4A1 MTA3 MTHFSD MUC16 MVP MYH11 MYH4
MYH9 MYO18B MYO3A MYO3B MYOM2 NAP1L3 NAV2 NBEAL1 NBPF10 NCKAP5L NCOA3 NEB NECTIN3 NEDD4 NES NFASC NFKBID NGLY1 NHSL1 NIPAL3 NLRP11 NLRP14 NMBR NME3 NOL6
NOL8 NOL9 NOTCH2NLA NOVA1 NPHP4 NR2F2 NRAP NRG2 NRXN1 NSRP1 NSUN2 NSUN7 OAS3 OBP2A OBSCN OBSL1 OCRL OPHN1 OR1K1 OR1Q1 OR1S1 OR1S2 OR2A7 OR2G2 OR4A13P
OR4A47 OR4A5 OR4B1 OR4C6 OR4K1 OR4K14 OR4Q3 OR4S1 OR4X2 OR51E2 OR56B1 OR5AK2 OR5AP2 OR5B17 OR5D14 OR5K4 OR5P3 OR6V1 OR7D4 OR8B12 OR9A4 OR9I1 OTUB1 P2RY10 P3H1
PAOX PAQR5 PARP14 PCDH1 PCDHA3 PCDHA4 PCDHA6 PCDHB1 PCDHGA6 PCED1B PCSK5 PDIA3 PDS5B PGM2L1 PGR PHACTR1 PHC1P1 PHETA2 PHF8 PHKB PHKG2 PHRF1 PI4KA PIEZO1 PIK3C2A
PIK3C2B PIK3C2G PIK3R2 PITRM1 PKD1 PKDREJ PKHD1 PKM PKP2 PLA2R1 PLCL1 PLEKHH1 PLIN4 PLOD3 PLXNB1 PM20D1 PMFBP1 PML PMS1 POLA1 POLM POM121 PON1 PPFIA4 PPFIBP2
PPP1R15B PPP1R16B PPP1R8 PPP6R1 PRAM1 PRAMEF10 PRAMEF12 PRAMEF2 PRDM11 PRDM2 PRDM6 PRKAG1 PRKCG PSG5 PSG8 PTGFRN PTPRF PTPRK PTPRN PTPRT PUM3 PYROXD1 RAB12 RABL3 RAC2
RAG2 RALGAPB RANBP2 RAP1GAP RASGRF2 RBAK RBM20 RBM47 RFK RGS17 RGS3 RHBDF2 RHCG RHO RHPN2 RNF17 RNF213 ROR2 RPGRIP1 RPN2 RRBP1 RSPO3 RUFY1 RUNDC1 RWDD4
RYR1 S100PBP SASH1 SASH3 SCN2A SCN3A SCN5A SCNN1B SCUBE3 SDK2 SEC14L4 SEL1L3 SEMA4C SEMA4F SEPTIN6 SERPINA7 SERPINB2 SERPINB3 SFMBT1 SFTPB SGCA SGO1 SGO2 SH3YL1 SHANK2
SHCBP1 SHROOM3 SIDT2 SIGLEC5 SIMC1 SIPA1L1 SLC13A3 SLC16A12 SLC16A6 SLC19A2 SLC22A10 SLC25A39 SLC26A9 SLC27A2 SLC2A14 SLC45A2 SLC49A3 SLC5A4 SLC66A3 SLC7A4 SLC9A4 SLCO5A1 SLFNL1 SLITRK4 SMIM11P1
SMPD3 SMR3A SNX13 SNX31 SORBS1 SORL1 SORT1 SPATA6 SPEG SPEN SPHK2 SPIRE2 SPO11 SPTBN5 SRPK2 SRRM1 SS18 STAG2 STAT4 STAT6 STEAP2 STEAP4 STK11IP STK24 STRC
STRN STS STXBP5L STYK1 SUCLG1 SUPT6H SYBU SYNE1 SYNGR1 SYNJ2 TAAR8 TANGO6 TAP1 TARBP1 TAS2R8 TBL2 TBX21 TC2N TCIRG1 TEC TEK TENM1 TERB1 TESK1 TEX13A
TFAP2E TJP1 TLN2 TLR6 TLX3 TMEM132C TMEM167A TMEM92 TMPRSS11B TMPRSS11D TMPRSS12 TNC TNFSF8 TNS1 TP53 TPK1 TPP2 TRAM1 TRANK1 TREML4 TRERF1 TRIM42 TRPC7 TRPM2 TRRAP
TSPAN11 TSPAN2 TTN TTYH1 TUT4 TYR UBA6 UBAP2 UBE3B UBR2 UBXN4 UCHL1 UGT1A6 UGT1A9 UGT2B11 UGT2B17 UMODL1 UMPS UNC13B UNC13C UNC79 UNC93A USP11 USP21 USP37
USP40 USP47 USP9X VANGL2 VCL VEGFA VWA3B VWA5B1 WDR45 WDR53 WDR64 WDR7 WDR81 WDR87 WFDC13 WNK1 XKR3 XPA XPNPEP3 YKT6 ZBTB11 ZC3H13 ZFAT ZFPM2 ZIC1
ZIC2 ZMAT2 ZMIZ2 ZMYM3 ZNF142 ZNF18 ZNF182 ZNF185 ZNF208 ZNF227 ZNF234 ZNF253 ZNF280B ZNF320 ZNF420 ZNF432 ZNF461 ZNF487 ZNF528 ZNF560 ZNF615 ZNF629 ZNF66 ZNF692 ZNF705A
ZNF77 ZNF782 ZNF831 ZSCAN10
